# Golgi n-glycan diversification (PGGOD)

Organism: Drosophila melanogaster
Source: FlyBase metabolic pathways

Members (9):
alpha-Man-IIb, FucTA, GlcAT-S, beta4GalNAcTA, Mgat2, GlcAT-P, FucT6, SiaT, GalT1

Identifier: FBgg0002124
Parent terms: subgroup of Protein n-glycosylation (PGASN)
